GO term: potassium ion export across plasma membrane
Species: Canis lupus familiaris
Database: Gene Ontology annotations
Description: The directed movement of potassium ions from inside of a cell, across the plasma membrane and into the extracellular region.
Identifier: GO:0097623
Synonyms: potassium export across plasma membrane; potassium ion export from cell
Parent terms: is a potassium ion transmembrane transport; is a export across plasma membrane
Aspect: biological process
Evidence codes: IBA biological aspect of ancestor; IEA electronic annotation

Genes annotated directly: involved in, IBA; IEA (5):
- A0A8I3P4I4
- A0A8I3PYI8
- KCNE2 (potassium voltage-gated channel subfamily E regulatory subunit 2)
- KCNE3 (potassium voltage-gated channel subfamily E regulatory subunit 3)
- KCNE5 (potassium voltage-gated channel subfamily E regulatory subunit 5)

Genes annotated directly: involved in, IEA (5):
- KCNA5 (potassium voltage-gated channel subfamily A member 5)
- KCND3 (potassium voltage-gated channel subfamily D member 3)
- KCNH2 (potassium voltage-gated channel subfamily H member 2)
- KCNK18 (potassium two pore domain channel subfamily K member 18)
- KCNQ1 (potassium voltage-gated channel subfamily Q member 1)
